Organism: Homo sapiens
Source: Human Phenotype Ontology gene annotations

Genes with this phenotype in their diseases (8):
- CHMP2B (charged multivesicular body protein 2B): Behavioral variant of frontotemporal dementia (ORPHA:275864, frequent); Progressive non-fluent aphasia (ORPHA:100070, frequent)
- GRN (granulin precursor): Behavioral variant of frontotemporal dementia (ORPHA:275864, frequent); Progressive non-fluent aphasia (ORPHA:100070, frequent)
- MAPT (microtubule associated protein tau): Behavioral variant of frontotemporal dementia (ORPHA:275864, frequent); Progressive non-fluent aphasia (ORPHA:100070, frequent)
- PSEN1 (presenilin 1): Behavioral variant of frontotemporal dementia (ORPHA:275864, frequent); Progressive non-fluent aphasia (ORPHA:100070, frequent)
- SQSTM1 (sequestosome 1): Behavioral variant of frontotemporal dementia (ORPHA:275864, frequent)
- TMEM106B (transmembrane protein 106B): Behavioral variant of frontotemporal dementia (ORPHA:275864, frequent); Progressive non-fluent aphasia (ORPHA:100070, frequent)
- TREM2 (triggering receptor expressed on myeloid cells 2): Behavioral variant of frontotemporal dementia (ORPHA:275864, frequent); Progressive non-fluent aphasia (ORPHA:100070, frequent)
- VCP (valosin containing protein): Behavioral variant of frontotemporal dementia (ORPHA:275864, frequent); Progressive non-fluent aphasia (ORPHA:100070, frequent)

Phenotype: EEG with continuous slow activity
EEG showing diffuse slowing without interruption.
Identifier: HP:0011204
Parent terms: is a EEG with generalized slow activity
